phospholipid remodeling (phosphatidate)
Saccharomyces cerevisiae, YeastCyc, ConsensusPathDB

Genes (5):
TGL5, SLC1, TGL4, ALE1, LOA1
